linear vestibuloocular reflex (GO:0060007)
Mus musculus, miEAA, GO Annotations indirect mature

microRNAs (1):
mmu-miR-758-3p
